Set: LU-65
Species: Homo sapiens
Database: Harmonizome dataset COSMIC Cell Line Gene CNV Profiles
Description: A immortal human cell line cell that has the characteristics: Human lung carcinoma cell line. TKG0442(Deposited from Tohoku Univ.). (Cell Line Ontology, CLO_0050059)
Set type: cell line
Association: gene-cell line associations by copy number variation of gene across cell lines
Measurement: copy number variation by microarray

High copy number (304):
TCTN3, FRAT2, CC2D2B, PGAM1, FRAT1, PLCE1, CCNJ, EXOSC1, SLC35G1, CYP2C19, ENTPD1, LOC644215, PIPSL, MIR3157, BLNK, DNTT, PDLIM1, ENTPD1-AS1, KIAA0894, PLCE1-AS1, HELLS, NOC3L, SORBS1, CYP2C8, CYP2C9,
OPALIN, LGI1, CYP2C18, RRP12, ALDH18A1, ZNF518A, TBC1D12, PRSS3, PTENP1, MRPL3, RNF7, ANKRD18B, RBP4, SUGT1P1, FFAR4, ANXA2P2, ATP1B3, SNORD121B, SNORD121A, UBAP2, GRK7, UBE2R2, ZIC4, ZIC1, SIT1,
UBAP1, CPNE4, CD72, CIMIP2B, MIR4667, TFDP2, DCAF12, TESK1, RUSC2, KIF24, ATOSB, CPB1, AGTR1, HLTF, STOML2, VCP, TM4SF1, DNAJB5, PHF24, NUDT2, SPATA31G1, SPATA31F2P, RMRP, MYORG, HLTF-AS1,
PLSCR5, ARHGEF39, ATP8B5P, CPA3, CP, CCDC107, GYG1, FANCG, PIGO, HPS3, TM4SF18, SPATA31F1, CNTFR, PLOD2, RPP25L, TM4SF4, CCL19, FAM219A, ENHO, PLSCR4, DCTN3, GALT, SPMIP6, PLSCR2, PLSCR1,
IL11RA, DNAI1, ARID3C, SIGMAR1, CCL21, CCL27, WWTR1, PFN2, RNF13, PLCH1, ATP13A3, ACAP2, LSG1, RAP2B, LRRC15, GP5, FAM43A, COMMD2, MIR5692C1, LOC646903, LINC00887, WWTR1-AS1, ANKUB1, CPN2, PPP1R2,
EIF2A, IGSF10, TMEM44-AS1, HES1, XXYLT1, P2RY1, TMEM44, MIR5186, TSC22D2, GPR87, GPR171, ATP13A3-DT, P2RY13, P2RY12, P2RY14, SERP1, SIAH2, SELENOT, LOC100507391, CLRN1-AS1, CLRN1, XXYLT1-AS2, MED12L, TMEM14EP, AADACL2,
CCNL1, PTX3, MBNL1, LINC00880, MBNL1-AS1, LINC00881, DPPA2P3, SUCNR1, LEKR1, SLC66A1LP, LOC647323, VEPH1, OPA1-AS1, OPA1, GHSR, LOC100130849, TNFSF10, COXFA4, ATP13A4, ATP13A5, MIR3147, PLAAT1, MGC2889, COBL, PHF14,
MCF2L2, SPATA16, ZNF716, DKFZp434L192, LOC650226, GUSBP10, SNORA58, NLGN1, ETV1, ARL4A, SCIN, LOC100128164, GPR160, MEOX2, VWDE, MIR4283-1, AGMO, SEC62, TMEM106B, PHC3, PSPH, PHKG1, NUPR2, POM121L12, CCT6A,
THSD7A, SUMF2, SAMD7, FLJ46066, CHCHD2, LINC00578, SNORA15, MRPS17, NIPSNAP2, LRRC34, LRRC31, ZNF713, DGKB, KCNMB2, LRRIQ4, PER3P1, MYNN, SEPTIN14, TERC, ACTRT3, SNORA22, HPVC1, VSTM2A, UTP23, MIR3610,
RAD21, RAD21-AS1, EIF3H, AARD, VOPP1, LINC00536, SEC61G, LANCL2, HHLA1, SLC30A8, MED30, OC90, EFR3A, EGFR-AS1, MAL2, TNFRSF11B, COLEC10, EGFR, DSCC1, CCN3, ENPP2, SAMD12-AS1, TAF2, EXT1, MIR5194,
ASAP1-IT1, CYRIB, ASAP1, ADCY8, GSDMC, SAMD12, DEPTOR, COL14A1, MRPL13, SNORA31, CCDC26, SNORA25, LRATD2, HSF2BP, ARHGAP19-SLIT1, TM9SF3, PIK3AP1, TLL2, SLIT1, LCOR, RRP1B, FRA10AC1, ARHGAP19, PDE6C, UNC13B,
PCAT1, AADAC, MIR548H2, MIR1206, MB21D2, ZNF479, FNDC3B, FGF12, MIR1208, MIR1205, MIR1207, NAALADL2-AS3, MIR4789, NAALADL2, LINC02912, TBL1XR1, SOX2, CCAT1, MECOM, POU5F1B, TRPS1, KCNQ3, LINC02909, IRAG2, DNAI7,
ETFRF1, KRAS, MIR1204, PVT1

Low copy number (5):
- UGT2B15 (UDP glucuronosyltransferase family 2 member B15)
- DEFA10P (defensin alpha 10, pseudogene)
- IFNA7 (interferon alpha 7)
- IFNA10 (interferon alpha 10)
- IFNA14 (interferon alpha 14)
